Organism: Homo sapiens
Source: Enrichr library GeDiPNet 2023
Set type: genes associated with a disease
Resource: http://gedipnet.bicnirrh.res.in/

Genes (9):
MITF, SNAI2, KIT, PAX3, MYO5A, TYRP1, LAMTOR2, MLPH, RAB27A

Gene list: Piebaldism
